# DNA replication origin binding

Organism: Mus musculus
Source: Gene Ontology annotations
Aspect: molecular function
Evidence codes: IBA biological aspect of ancestor; IDA direct assay; IEA electronic annotation; ISO sequence orthology; ISS sequence or structural similarity; NAS non-traceable author statement

Binding to a DNA replication origin, a unique DNA sequence of a replicon at which DNA replication is initiated and proceeds bidirectionally or unidirectionally.

Genes annotated directly (8):
- Ddx11 (DEAD/H box helicase 11): enables, ISS; ISO
- Dhx9 (DExH-box helicase 9): enables, ISS; ISO
- Grwd1 (glutamate-rich WD repeat containing 1): enables, ISS; IEA; ISO
- Kat7 (K(lysine) acetyltransferase 7): enables, IEA; ISO
- Mcm2 (minichromosome maintenance complex component 2): enables, IDA PMID:12941272
- Mcm5 (minichromosome maintenance complex component 5): enables, IEA
- Orc2 (origin recognition complex, subunit 2): enables, IDA PMID:12941272; IBA
- Orc4 (origin recognition complex, subunit 4): enables, IBA; IEA; ISO

Genes annotated directly: enables, IBA (7):
Cdc45, Cdc6, Mcm10, Orc1, Orc3, Orc5, Pola1

Complexes and other annotated entities (1):
- MCM complex: enables, NAS PMID:30069701

Identifier: GO:0003688
Parent terms: is a sequence-specific double-stranded DNA binding
